FAM179B
Homo sapiens, Harmonizome dataset Pathway Commons Protein-Protein Interactions

family with sequence similarity 179, member B.  (NCBI Entrez Gene Database, 23116)

Link: http://www.ncbi.nlm.nih.gov/gene/23116
Set type: interacting protein
Association: protein-protein associations from low-throughput or high-throughput protein-protein interaction data
Measurement: association by data aggregation

Genes (203):
ACAD11, ACTB, ACTN1, ACTN3, ACTR3, AKAP9, ANAPC5, ANKFY1, AP2A1, ARPC2, ASB2, ATG2A, BICD1, BRD8, CCAR1, CCDC106, CDC16, CDC5L, CGN, CHM, CLASP2, CLCF1, CNN1, COPB2, COPG2,
CPSF6, CPT1A, CTNNB1, CTTN, CWC15, CWC27, DDX39A, DDX3X, DDX41, DDX50, DLGAP4, DNTTIP1, EDC4, EEF1A2, EPB41L5, ESR1, ESR2, FAM120A, FIP1L1, FLG, FLNB, FLNC, FMR1, FTSJ3, GFAP,
GIGYF1, GNB3, GNL2, GNL3, GOLGA3, GOLGA4, GSN, GSPT1, GTF3C1, GTF3C4, GTF3C5, GTPBP4, H1-2, HCFC1, HCFC2, HEATR4, HP1BP3, HR, HSPA6, HSPA8, HTATSF1, HTT, KATNAL2, KHDRBS1, KRI1,
LAD1, LARP1, LAS1L, LONP1, LRRC1, LRRC59, LYAR, MED1, MED12, MED13, MED14, MED16, MED17, MED23, MED24, MED27, MED4, MIDEAS, MRPL44, MRPL45, MRPS15, MRPS2, MRPS21, MRPS22, MRPS27,
MRPS31, MRPS5, MRPS9, MTA2, MYBBP1A, MYL6, MYLK2, MYO1C, MYO3B, NAT10, NBPF8, NCBP1, NCOA3, NOP56, NRIP1, NUP205, PABPC1L, PABPC3, PABPC5, PBRM1, PELP1, PES1, PIK3R4, PKP3, PRDX3,
PRDX4, PREPL, PRKDC, PRKRA, PROSER2, PRPF31, PRPH, PRRC2C, PSMD1, PTCD3, RACK1, RALY, RBM10, RBM14, RBM25, RBM43, RBM47, RBMXL2, RMDN3, RPF2, RPL13AP3, RPL17, RPL18A, RPL23, RPL23A,
RPL29, RPL32, RPL36, RPL36AL, RPL3L, RPL7, RPL7A, RPLP0, RPS11, RPS13, RPS16, RPS18, RPS24, RPS25, RPS26, RPS27L, RPS3, RPS4X, RPS4Y1, RPS6, RPS7, RPS9, RRBP1, RRP12, RTCB,
SCN1A, SERBP1, SF3A1, SF3B3, SIN3A, SIPA1L2, SLC7A6, SMARCA5, SMARCC2, SMC1A, SMN2, SMTN, SND1, SPRR1B, SRSF2, SRSF5, SSR1, SUMO1, SYNGAP1, TAF15, TCOF1, TEX10, THOC6, TRIM24, VCL,
VIM, WDR18, WDR62
